# Weakness of long finger extensor muscles

Organism: Homo sapiens
Source: DisGeNET, all sources
Class: Finding

Score 0.1 to 0.3 (18):
CHRNA1, CHRNB1, CHRND, CHRNE, COL13A1, HINT1, LRP4, MUSK, MYH7, NEB, RAPSN, SCN4A, TIA1, GNE, LDB3, AK9, DOK7, AGRN

UMLS: C4024601
